Organism: Mus musculus
Source: miEAA, NPInter precursor

microRNAs (5):
- mmu-mir-132
- mmu-mir-148b
- mmu-mir-152
- mmu-mir-34a
- mmu-mir-421

microRNA set: NONMMUG013489
